# regulation of vascular endothelial growth factor signaling pathway

Organism: Sus scrofa
Source: Gene Ontology annotations
Aspect: biological process
Evidence codes: IBA biological aspect of ancestor; IEA electronic annotation

Any process that modulates the frequency, rate or extent of vascular endothelial growth factor signaling pathway.

Genes annotated directly (2):
- CD63 (CD63 molecule): involved in, IBA; IEA
- DLL1 (delta like canonical Notch ligand 1): involved in, IEA

Further genes annotated to more specific terms (17):
- ADAMTS3 (ADAM metallopeptidase with thrombospondin type 1 motif 3)
- DAB2IP (DAB2 interacting protein)
- EMILIN1 (elastin microfibril interfacer 1)
- GREM1 (gremlin 1, DAN family BMP antagonist)
- HRG (histidine rich glycoprotein)
- ITGA5 (integrin subunit alpha 5)
- ITGB1 (integrin subunit beta 1)
- ITGB3 (integrin subunit beta 3)
- JCAD (junctional cadherin 5 associated)
- NR2F2 (nuclear receptor subfamily 2 group F member 2)
- PIK3CB (phosphatidylinositol-4,5-bisphosphate 3-kinase catalytic subunit beta)
- PROX1 (prospero homeobox 1)
- ROBO1 (roundabout guidance receptor 1)
- SEMA6A (semaphorin 6A)
- SPRY2 (sprouty RTK signaling antagonist 2)
- VEGFA (vascular endothelial growth factor A)
- VTN (vitronectin)

Identifier: GO:1900746
Synonyms: regulation of vascular endothelial growth factor signalling pathway; regulation of VEGF signaling; regulation of VEGF-activated signaling pathway
Parent terms: is a regulation of signal transduction; is a regulation of cellular response to vascular endothelial growth factor stimulus
Regulates: regulates vascular endothelial growth factor signaling pathway
Child terms with annotated genes: negative regulation of vascular endothelial growth factor signaling pathway (7); positive regulation of vascular endothelial growth factor signaling pathway (10)
